Smarca5 (SNF2 related chromatin remodeling ATPase 5)
Mus musculus, TFLink, small-scale evidence

Targets (1):
- Dido1 (death inducer-obliterator 1): chromatin immunoprecipitation assay, inferred by curator [GTRD, TRRUST]; PMID 29087512, 27924024, 16917504
